Organism: Homo sapiens
Source: miEAA, miRTarBase mature

microRNAs (24):
hsa-miR-155-5p hsa-miR-769-5p hsa-miR-4786-5p hsa-miR-6733-5p hsa-miR-345-3p hsa-miR-34a-5p hsa-miR-3153 hsa-miR-6739-5p hsa-miR-670-5p hsa-miR-19b-3p hsa-miR-26b-5p hsa-miR-4319 hsa-miR-26a-5p hsa-miR-1226-3p hsa-miR-4324 hsa-miR-6859-3p hsa-miR-4732-3p hsa-miR-7113-3p hsa-miR-4329 hsa-miR-19a-3p hsa-miR-7-5p hsa-miR-645 hsa-miR-125b-5p hsa-miR-125a-5p

microRNA set: EHD1
